Organism: Mus musculus
Source: MSigDB 2026.2.Mm, Reactome pathways

Members (36):
H2-M10.6 H2-M10.5 Pdia3 Psmb8 Psme2b Psma5 Psmb3 H2-M9 Psma3 Psmb6 H2-Q7 Psma7 Psma4 Psma2 Psmb4 Psma1 Snap23 Vamp3 B2m H2-T22 H2-M11 H2-M2 Psme1 H2-M1 H2-M3
Psmb7 H2-M10.3 Vamp8 H2-M10.1 H2-M10.2 Psme2 Psmb10 H2-Q10 H2-M10.4 H2-M5 Psma6

Set: REACTOME_ER_PHAGOSOME_PATHWAY
ER-Phagosome pathway
Exact source: R-MMU-1236974
